# DNA replication-dependent chromatin disassembly

Organism: Mus musculus
Source: Gene Ontology annotations
Aspect: biological process
Evidence codes: IEA electronic annotation; ISO sequence orthology; ISS sequence or structural similarity

The disruption of nucleosomes during DNA replication to allow the replication machinery to access the DNA.

Genes annotated directly (4):
- Daxx (Fas death domain-associated protein): involved in, ISO
- Ing4 (inhibitor of growth family, member 4): involved in, ISS; IEA; ISO
- Ing5 (inhibitor of growth family, member 5): involved in, ISS; IEA; ISO
- Kat7 (K(lysine) acetyltransferase 7): involved in, ISS; IEA; ISO

Identifier: GO:0140889
Parent terms: is a chromatin organization
